# PMC6759764-mBio.02016-19-st003.xlsx-down Fold 1 50-SYMBOL

Organism: Homo sapiens
Source: Enrichr library Rummagene signatures
Set type: gene sets mined from supplementary tables of open-access papers
Resource: https://rummagene.com/

Labelled down (37):
- ARL14EP (ARF like GTPase 14 effector protein)
- IL4I1 (interleukin 4 induced 1)
- CHST4 (carbohydrate sulfotransferase 4)
- UBD (ubiquitin like modifier D)
- SNAP25 (synaptosome associated protein 25)
- ALB (albumin)
- PIGV (phosphatidylinositol glycan anchor biosynthesis class V)
- EIF1 (eukaryotic translation initiation factor 1)
- SIX2 (SIX homeobox 2)
- CCL3L1 (C-C motif chemokine ligand 3 like 1)
- ZSWIM6 (zinc finger SWIM-type containing 6)
- CCL3L3 (C-C motif chemokine ligand 3 like 3)
- EBF1 (EBF transcription factor 1)
- CCL18 (C-C motif chemokine ligand 18)
- GPSM3 (G protein signaling modulator 3)
- PLA1A (phospholipase A1 member A)
- ZNF654 (zinc finger protein 654)
- MSN (moesin)
- IRF2BPL (interferon regulatory factor 2 binding protein like)
- PRR14 (proline rich 14)
- CCL3 (C-C motif chemokine ligand 3)
- DUSP1 (dual specificity phosphatase 1)
- MAP3K8 (mitogen-activated protein kinase kinase kinase 8)
- CDK2 (cyclin dependent kinase 2)
- TIMD4 (T cell immunoglobulin and mucin domain containing 4)
- CTBS (chitobiase)
- DNAJB5 (DnaJ heat shock protein family (Hsp40) member B5)
- MTMR14 (myotubularin related protein 14)
- ACADVL (acyl-CoA dehydrogenase very long chain)
- TLNRD1 (talin rod domain containing 1)
- IL36G (interleukin 36 gamma)
- TRADD (TNFRSF1A associated via death domain)
- PTK2B (protein tyrosine kinase 2 beta)
- RLBP1 (retinaldehyde binding protein 1)
- SUOX (sulfite oxidase)
- SAMD4B (sterile alpha motif domain containing 4B)
- PITPNA (phosphatidylinositol transfer protein alpha)

Study: PMC6759764
